# FDH-O iModulon

Organism: Escherichia coli K-12 MG1655
Source: iModulonDB, dataset precise1k
Method: independent component analysis of an RNA expression compendium
Expression variance explained: 0.15%

Member genes:
- fdoI (b3892): formate dehydrogenase O subunit gamma [Energy production and conversion]
- fdnH (b1475): formate dehydrogenase N subunit beta [Energy production and conversion]
- ynjE (b1757): molybdopterin synthase sulfurtransferase [Cell wall/membrane/envelope biogenesis]
- yedE (b1929): putative selenium transporter YedE [Function unknown]
- yedF (b1930): putative sulfurtransferase YedF [Post-translational modification, protein turnover,and chaperones]
- fdoH (b3893): formate dehydrogenase O subunit beta [Energy production and conversion]
- fdoG (b3894): formate dehydrogenase O subunit alpha [Energy production and conversion]

Regulator: SdhX
Function: Formate dehydrogenase O; formate to carbon dioxide oxidation; formate-nitrate electron transport during aerobic/anerobic shift
Category: Uncharacterized
Overlap with the known regulon: precision 43%, recall 50%
